Organism: Rattus norvegicus
Source: singleCellBase
Tissue: Pituitary

Markers, PMID 31620083 (7):
- Avpr1b (arginine vasopressin receptor 1B)
- Chgb (chromogranin B)
- Crhr1 (corticotropin releasing hormone receptor 1)
- Pomc (proopiomelanocortin)
- Resp18 (regulated endocrine-specific protein 18)
- Scg2 (secretogranin II)
- Uchl1 (ubiquitin C-terminal hydrolase L1)

Cell type: Corticotropes, Pituitary
Papers: Cell Type- and Sex-DependentTranscriptome Profiles of RatAnterior Pituitary Cells
